Organism: Homo sapiens
Source: ChEA3, GTEx co-expression library
Content: the 300 genes whose expression follows the factor's most closely across GTEx samples

Co-expressed genes (300):
ZDHHC5, ESRP2, CLINT1, SACK1H, CTNND1, RAB25, TMEM184A, ARL3, ZBTB5, CAPN1, CDCP1, LAD1, RCOR1, F11R, ESRP1, GPR157, QARS, KDF1, SH2D3A, PTK6, C6orf132, PRAF2, PROM2, CDS2, CBLC,
GTF3C2, SPINT1, STAP2, EPHA1, GRHL1, CRB3, IQANK1, EPHA2, KLF5, MAPK13, PKP3, SDC1, PHACTR4, ZBTB7C, EVPL, RIPK4, ARHGEF5, CRYBG2, ZNF582-DT, CDH1, TTC22, FAM168A, HES2, EPS8L2, CNRIP1,
GRHL2, SCAMP2, JUP, EID2B, FRRS1, DENND5A, IRF6, TACSTD2, SLC45A1, NALCN, RHOV, NLGN1, APH1A, PLEKHN1, APBB1, C19orf33, PYM1, SYT11, DHRS1, CAMTA1, PIGN, CLIP3, VAMP8, MAGEH1, GID8,
CELSR1, ALS2CL, MYO5B, HDGFL3, SMAGP, S100A14, MAB21L4, LY6D, TBCB, MGST2, SEMA3F, BOLA3-DT, LYPD3, IGSF3, MAP9, AQP3, GRHL3, GDI1, MAL2, FAM66C, ARF6, CCDC120, STARD3NL, PPL, TMEM79,
CRYBG1, TSPYL3, UBAC2, EPS8L1, AFDN, CHST10, STK24, ZC3H12B, SFN, DUOXA1, DTX2, DPYSL2, GPR87, GRB7, MPZL2, ZNF428, KLK11, HABP4, CARD14, RAB38, TPRG1, TRIM16, TMEM40, SCRN1, CLCA2,
TMEM41A, LINC00641, S100A16, MAGI2, SACK1F, EIF6, CHMP4C, SOWAHC, FAM110C, SH3GL1, ABI2, NIPAL1, MCRIP1, CDKN2B, IGIP, DCLK2, SGTB, GNAZ, GSDMC, GDF11, ARHGEF19, TMEM134, ALDH3B2, REEP4, NCCRP1,
TCEAL7, TPRXL, NRSN2, GGT6, THYN1, PSIP1, JAKMIP2, EID1, NMU, MPP2, NECTIN4, ZNF185, GET1, ANKHD1, NLRX1, INAVA, PTBP1, REEP2, RCC2, ZBTB7B, TRIM29, EVPLL, TMEM126B, ARHGEF35, KHDC1,
PRRG2, ZNF212, CCDC92, LARP4B, PRRG4, RNPEP, RDH13, KLF3, PHLDB3, DYNLRB1, RIOK3, TCEAL2, ZNF470, SERGEF, FAM228B, TMEM240, NHSL3, SCEL, SULT2B1, GPBP1L1, PRNP, BARX2, NACAD, RAB39B, CORO2B,
LTB4R2, CDK14, TERF2IP, NAT14, ADGRB3, PNMA1, RARG, RABGGTA, LPIN3, SACK1B, CBX6, FMN2, CLIC3, LOH12CR2, APRT, C1orf216, RHOD, IPPK, PRKACB, ZBED11, SGPL1, LRBA, ZNF667-AS1, RBBP8NL, BMERB1,
SLC35A4, GNAO1, TTLL12, DNAL1, H2AZ2, PTBP3, MEGF8, SACK1G, DENND2C, LRRC4B, EFNA4, AMMECR1, MIR205HG, DSG1-AS1, GJB5, TCEA2, GNB1, GSTP1, CWH43, ZNF431, KRT5, TP63, CYFIP2, BICDL2, TTC7B,
SDR42E1, GABARAPL2, ZFP90, CADM2, RAET1E, C1orf116, FAM219A, NIBAN2, EHF, PRICKLE3, ITPK1, MAST4, ZNF823, SP1, PJA2, EDAR, SERINC1, LINC00958, LARGE2, GALNT1, BRD3OS, NLGN3, MAP6, PIP4P2, NACC2,
CHIC1, MICU3, FBXW10B, MAPRE2, GABBR1, WDR26, CACNG7, SACK1C, DSG3, EIF4G1, BNIPL, ZDHHC13, CPT1C, PPP2R5B, GNA12, ZNF750, ZFP82, ZNF440, FAM135A, INPP4A, PGLYRP3, CALM2, VAV3, WASF3, PTPRF

Transcription factor: RREB1 (ras responsive element binding protein 1)
